Organism: Homo sapiens
Source: Enrichr library Rare Diseases GeneRIF ARCHS4 Predictions
Set type: genes associated with a disease
Resource: https://www.ncbi.nlm.nih.gov/gene/about-generif

Genes (200):
ABTB1, ACADVL, ACSL1, ADAM8, ADGRE5, ANPEP, ANXA11, AP5B1, AP5Z1, APH1A, APOBR, ARAP1, ARHGAP27, ARHGAP30, ARHGAP4, ARHGAP45, ARPC1B, ARRB2, BCL3, C5AR1, CAPNS1, CAPZB, CCR1, CD14, CD300LB,
CD4, CD68, CDC42SE1, CEBPA, CEBPB, CHMP4B, CHST15, CLCN7, CSF2RB, CSK, CTDSP1, CTSA, CTSD, CTSS, CTSZ, CYBA, CYP27A1, CYTH4, DNASE1L1, DNM2, DPP7, EFHD2, EHBP1L1, ELF4, EML3,
ESRRA, FCGRT, FGR, FLII, FMNL1, FURIN, GAA, GAK, GMIP, GNAI2, GNB2, GPSM3, GRINA, GRK2, GRK6, GRN, H6PD, HCK, HK3, HLA-A, HLA-B, HLA-C, HLA-E, HS1BP3, HSD17B11,
IFI30, IFNGR2, IGF2R, IKBKG, IL13RA1, IL17RA, IL6R, IMPDH1, ISY1-RAB43, ITGAX, KCNQ1, KHNYN, KIAA2013, KLF13, LAMP1, LAPTM5, LASP1, LGALS9, LILRB2, LILRB3, LITAF, LRCH4, LRP10, LRRC25, LSP1,
MAN2B1, MAP2K3, MAP3K11, MAP3K3, MAPKAPK2, MGAT1, MGAT4B, MOGS, MVP, MYO1F, MYO9B, NADK, NAGLU, NBEAL2, NCF2, NFAM1, NINJ1, NUCB1, OAZ1, OGFR, OSCAR, PACSIN2, PARP10, PIK3R5, PILRA,
PLCB2, PLEKHO2, PNPLA6, POR, PPM1M, PPP1R18, PPP6R1, PRKCD, PSAP, PXN, R3HDM4, RAB35, RAB5C, RAPGEF1, RARA, RETSAT, RHOG, RIN3, RPS6KA1, RXRA, SBNO2, SCAMP2, SDF4, SECTM1, SELENOP,
SEPTIN9, SH3BP1, SHKBP1, SIGLEC9, SIPA1, SIRPA, SLC15A3, SLC16A3, SLC38A10, SMAP2, SPI1, SQOR, STAT6, STK40, STXBP2, SUN2, TCIRG1, TEP1, TFE3, TGOLN2, THEMIS2, TLN1, TLR2, TLR8, TMBIM1,
TMEM127, TNFRSF14, TNFRSF1A, TNFRSF1B, TNIP1, TOM1, TPP1, TRAPPC14, TRIM25, TSPO, TWF2, TYK2, TYMP, TYROBP, UNC13D, UNC93B1, USF2, VASP, VSIR, WAS, WDR81, WDTC1, ZDHHC18, ZNF865, ZYX

Gene set: Acyl-CoA oxidase deficiency
